Organism: Homo sapiens
Source: miEAA, NPInter mature

microRNAs (9):
- hsa-miR-1207-3p
- hsa-miR-1275
- hsa-miR-1321
- hsa-miR-1911-3p
- hsa-miR-3127-5p
- hsa-miR-3175
- hsa-miR-526b-3p
- hsa-miR-580-3p
- hsa-miR-637

microRNA set: NUDT18
